TMT1B (Homo sapiens): relations recorded in MSigDB transcription factor motif sets

TMT1B has its expression controlled by LMO2; MYOD1; REPIN1; TFAP4; UBP1.